Organism: Bos taurus
Source: Gene Ontology annotations
Aspect: biological process
Evidence codes: ISS sequence or structural similarity

Genes annotated directly (1):
- PLIN5 (perilipin 5): involved in, ISS

GO term: positive regulation of lipase activity
Any process that increases the frequency, rate or extent of lipase activity, the hydrolysis of a lipid or phospholipid.
Identifier: GO:0060193
Parent terms: is a positive regulation of hydrolase activity
